# positive regulation of RNA export from nucleus

Organism: Danio rerio
Source: Gene Ontology annotations
Aspect: biological process
Evidence codes: ISS sequence or structural similarity

Any process that activates or increases the frequency, rate or extent of directed movement of RNA from the nucleus into the cytoplasm.

Genes annotated directly (2):
- cpsf6 (cleavage and polyadenylation specific factor 6): involved in, ISS
- ncbp2 (nuclear cap binding protein subunit 2): involved in, ISS

Identifier: GO:0046833
Synonyms: positive regulation of RNA export from cell nucleus; positive regulation of RNA export out of nucleus; positive regulation of RNA transport from nucleus to cytoplasm; positive regulation of RNA-nucleus export; up regulation of RNA export from nucleus; up-regulation of RNA export from nucleus
Parent terms: is a positive regulation of nucleobase-containing compound transport; is a positive regulation of nucleocytoplasmic transport; is a regulation of RNA export from nucleus
Regulates: positively regulates RNA export from nucleus
